GO term: response to menaquinone
Species: Rattus norvegicus
Database: Gene Ontology annotations
Description: Any process that results in a change in state or activity of a cell or an organism (in terms of movement, secretion, enzyme production, gene expression, etc.) as a result of a menaquinone (vitamin K2) stimulus.
Identifier: GO:0032572
Synonyms: response to menatetrenone; response to vitamin K2
Parent terms: is a response to vitamin K
Aspect: biological process
Evidence codes: IEP expression pattern

Genes annotated directly (1):
- Mif (macrophage migration inhibitory factor): involved in, IEP PMID:15856362
